# biotin import across plasma membrane

Organism: Rattus norvegicus
Source: Gene Ontology annotations
Aspect: biological process
Evidence codes: IEA electronic annotation; ISO sequence orthology; ISS sequence or structural similarity

The directed movement of biotin from outside of a cell, across the plasma membrane and into the cytosol.

Genes annotated directly (2):
- Slc5a6 (solute carrier family 5 member 6): involved in, ISS; IEA; ISO
- Slc27a1 (solute carrier family 27 member 1): involved in, ISO

Identifier: GO:1905135
Synonyms: biotin import into cell
Parent terms: is a biotin transport; is a vitamin transmembrane transport; is a import across plasma membrane; is a carboxylic acid transmembrane transport
